microRNA set: FAM78A
Species: Homo sapiens
Database: miEAA, NPInter mature

microRNAs (20):
hsa-miR-33a-3p hsa-miR-758-3p hsa-miR-129-5p hsa-miR-526b-3p hsa-miR-627-5p hsa-miR-346 hsa-miR-223-3p hsa-miR-3174 hsa-miR-519d-3p hsa-miR-199a-5p hsa-miR-497-3p hsa-miR-3136-5p hsa-miR-126-3p hsa-miR-1293 hsa-miR-4644 hsa-miR-33b-3p hsa-miR-134-5p hsa-miR-199b-5p hsa-miR-4321 hsa-miR-29b-1-5p
